protein localization to organelle
Bos taurus, Gene Ontology annotations

A process in which a protein is transported to, or maintained in, a location within an organelle.

Identifier: GO:0033365
Synonyms: protein localisation to organelle; protein localization in organelle
Parent terms: is a intracellular protein localization
Child terms with annotated genes: protein localization to secretory granule (1); protein localization to Golgi apparatus (16); protein localization to chromosome (53); protein localization to nucleus (99); protein localization to endosome (6); protein localization to cytoskeleton (29); protein transmembrane import into intracellular organelle (33); protein insertion into ER membrane (29); protein localization to cilium (44); ubiquitin-dependent endocytosis (4); protein localization to mitochondrion (49); protein localization to endoplasmic reticulum (15); maintenance of protein localization in organelle (20); protein localization to peroxisome (15); protein localization to vacuole (38); protein localization to postsynaptic specialization membrane (13); protein localization to P-body (1); protein localization to cytoplasmic stress granule (4); protein localization to phagocytic vesicle (1)
Aspect: biological process
Further genes annotated only to more specific terms: 407
Evidence codes: ISS sequence or structural similarity

Genes annotated directly (1):
- COG7 (component of oligomeric golgi complex 7): involved in, ISS
